# TIR domain binding

Organism: Xenopus tropicalis
Source: Gene Ontology annotations
Aspect: molecular function
Evidence codes: IEA electronic annotation

Binding to a Toll-Interleukin receptor (TIR) domain of a protein. The TIR domain is an intracellular 200 residue domain that is found in the Toll protein, the interleukin-1 receptor (IL-1R), and MyD88; it contains three highly-conserved regions, and mediates protein-protein interactions between the Toll-like receptors (TLRs) and signal-transduction components.

Genes annotated directly (1):
- myd88 (myeloid differentiation primary response 88): enables, IEA

Identifier: GO:0070976
Synonyms: Toll-Interleukin receptor domain binding
Parent terms: is a protein domain specific binding
